fluoride transmembrane transport
Pseudomonas aeruginosa PAO1, Gene Ontology annotations

The process in which fluoride is transported across a membrane.

Identifier: GO:1903424
Synonyms: fluoride membrane transport; transmembrane fluoride transport
Parent terms: is a inorganic anion transport; is a monoatomic anion transmembrane transport
Child terms with annotated genes: fluoride export across plasma membrane (1)
Aspect: biological process
Evidence codes: IEA electronic annotation

Genes annotated directly (1):
- PA4383 (camphor resistance protein CrcB): involved in, IEA
